Organism: Rattus norvegicus
Source: Alliance of Genome Resources disease annotations
Evidence codes: IEA electronic annotation

Associated genes (1):
- Calm2 (calmodulin 2): implicated via orthology, IEA based on CALM2 (Hsa)

Disease: long QT syndrome 15
A long QT syndrome that has material basis in dominant inheritance of mutation in the CALM2 gene on chromosome 2p21.
Identifier: DOID:0110656
Synonyms: LQT15
Parent terms: is a autosomal dominant disease; is a long QT syndrome
